# membrane raft

Organism: Caenorhabditis elegans
Source: Gene Ontology annotations
Aspect: cellular component
Evidence codes: HDA high-throughput direct assay; IBA biological aspect of ancestor; IEA electronic annotation; ISS sequence or structural similarity

Any of the small (10-200 nm), heterogeneous, highly dynamic, sterol- and sphingolipid-enriched membrane domains that compartmentalize cellular processes. Small rafts can sometimes be stabilized to form larger platforms through protein-protein and protein-lipid interactions.

Genes annotated directly (44):
- F35E12.10 (CUB-like domain-containing protein): located in, HDA PMID:21070894
- tre-3 (Trehalase): located in, HDA PMID:21070894
- ctsa-3.1 (Serine carboxypeptidase ctsa-3.1): located in, HDA PMID:21070894
- ctsa-2 (Carboxypeptidase): located in, HDA PMID:21070894
- hsp-90 (Heat shock protein 90): located in, HDA PMID:21070894
- F56F10.1 (Putative serine protease F56F10.1): located in, HDA PMID:21070894
- unc-5 (Netrin receptor unc-5): located in, ISS; IEA
- tag-10 (DPPIV_N domain-containing protein;Protein TolB;Translocation protein TolB): located in, HDA PMID:21070894
- F53C11.1 (CUB-like domain-containing protein;CUB_2 domain-containing protein): located in, HDA PMID:21070894
- hpo-6 (CUB_2 domain-containing protein): located in, HDA PMID:21070894
- sli-1 (E3 ubiquitin-protein ligase CBL): is active in, IBA
- vps-32.1 (Charged multivesicular body protein 4b): located in, HDA PMID:21070894
- B0024.4 (CUB_2 domain-containing protein): located in, HDA PMID:21070894
- kqt-3 (Potassium voltage-gated channel subfamily KQT member 1): located in, IEA
- ctsa-4.2 (Carboxypeptidase): located in, HDA PMID:21070894
- pcp-3 (Peptidase S28): located in, HDA PMID:21070894
- vha-1 (V-type proton ATPase 16 kDa proteolipid subunit c 1): located in, HDA PMID:21070894
- cav-1 (Caveolin;Caveolin-1): located in, HDA PMID:21070894
- lec-2 (32 kDa GBP;Galectin): located in, HDA PMID:21070894
- pcp-2 (Peptidase S28): located in, HDA PMID:21070894
- nep-17 (Peptidase_M13_N domain-containing protein): located in, HDA PMID:21070894
- F54E2.1 (CUB_2 domain-containing protein): located in, HDA PMID:21070894
- bcf-1 (bacterial colonization factor): located in, HDA PMID:21070894
- nep-22 (Neprilysin): located in, HDA PMID:21070894
- lec-1 (32 kDa beta-galactoside-binding lectin;Galectin): located in, HDA PMID:21070894
- stl-1 (Stomatin-like protein stl-1): located in, HDA PMID:21070894
- gfi-1 (ET module): located in, HDA PMID:21070894
- pho-1 (Intestinal acid phosphatase): located in, HDA PMID:21070894
- irg-8 (CUB_2 domain-containing protein): located in, HDA PMID:21070894
- Y12A6A.1 (TPM domain-containing protein): located in, HDA PMID:21070894
- vha-19 (V-type proton ATPase subunit S1): located in, HDA PMID:21070894
- act-4 (Actin;Actin-4): located in, HDA PMID:21070894
- sssh-1 (UPAR/Ly6 domain-containing protein qvr): located in, IEA
- K08D8.6 (CUB-like domain-containing protein;CUB_2 domain-containing protein): located in, HDA PMID:21070894
- lec-5 (Galectin): located in, HDA PMID:21070894
- T19D12.4 (VWFA domain-containing protein): located in, HDA PMID:21070894
- lec-4 (Galectin): located in, HDA PMID:21070894
- dod-19 (Downstream Of DAF-16 (regulated by DAF-16);GH131_N domain-containing protein;IgGFc_binding domain-containing protein): located in, HDA PMID:21070894
- C26B9.5 (Serine protease K12H4.7): located in, HDA PMID:21070894
- dct-17 (CUB-like domain-containing protein): located in, HDA PMID:21070894
- C29F3.7 (CUB-like domain-containing protein): located in, HDA PMID:21070894
- Y54G2A.18 (Endoplasmic reticulum transmembrane protein): located in, HDA PMID:21070894
- pcp-4 (Prolyl Carboxy Peptidase like): located in, HDA PMID:21070894
- Y16B4A.2 (Carboxypeptidase): located in, HDA PMID:21070894

Further genes annotated to more specific terms (2):
cav-2, T27F6.6

Identifier: GO:0045121
Synonyms: lipid raft
Parent terms: is a membrane microdomain
Child terms with annotated genes: plasma membrane raft (3)
